GO term: nitrate reductase activity
Species: Danio rerio
Database: Gene Ontology annotations
Description: Catalysis of the reaction: nitrite + acceptor = nitrate + reduced acceptor.
Identifier: GO:0008940
Parent terms: is a oxidoreductase activity, acting on other nitrogenous compounds as donors
Aspect: molecular function
Evidence codes: IBA biological aspect of ancestor

Genes annotated directly (1):
- marc1 (mitochondrial amidoxime reducing component 1): enables, IBA
